Organism: Caenorhabditis elegans
Source: Alliance of Genome Resources curated wild-type expression

Genes expressed here (1):
- hlh-1 (Myoblast determination protein 1 homolog): (Nematoda Life Stage, in situ reporter) PMID:19261701

Further genes annotated to more specific terms (3):
egl-18 efn-2 elt-6

Structure: body wall muscle cell from MS lineage
embryonic body wall muscle cell derived from MS lineage.
Identifier: WBbt:0006808
Parent terms: is a DML muscle
Child terms with annotated genes: MSppapap (3); MSapppap (3); MSpapppap (3); MSppppaa (3); MSpappppp (3); MSaappppa (3); MSaapppaa (3); MSapappp (3); MSpppppa (3); MSapaaap (3); MSppappa (3); MSppaaap (3); MSpapppaa (3); MSappppa (3); MSaappppp (3); MSpappap (3); MSpppppp (3); MSppappp (3); MSappapp (4); MSapappa (3); MSaapppap (3); MSapppaa (3); MSappppp (3); MSpappaa (3); MSppppap (3); MSpppapp (3); MSapapap (3); MSpappppa (3)
